Phenotype: abnormal interleukin secretion
Species: Mus musculus
Database: Mouse Genome Informatics, Mammalian Phenotype annotations of single-gene genotypes
Description: anomaly in the production or cellular release of soluble factors which stimulate growth-related activities of leukocytes and other cell types, that can act to enhance cell proliferation and differentiation, DNA synthesis, secretion of other biologically active molecules and responses to immune and inflammatory stimuli
Identifier: MP:0008568
Parent terms: is a abnormal cytokine secretion
Child terms with annotated genes: abnormal interleukin-1 secretion (104); abnormal interleukin-10 secretion (72); abnormal interleukin-12 secretion (60); abnormal interleukin-12b secretion (33); abnormal interleukin-13 secretion (54); abnormal interleukin-15 secretion (2); abnormal interleukin-17 secretion (61); abnormal interleukin-18 secretion (12); abnormal interleukin-2 secretion (104); abnormal interleukin-23 secretion (7); abnormal interleukin-3 secretion (4); abnormal interleukin-4 secretion (122); abnormal interleukin-5 secretion (46); abnormal interleukin-6 secretion (186); abnormal interleukin-9 secretion (12); abnormal interleukin-21 secretion (6)
Further genes annotated only to more specific terms: 438

Genes whose perturbation gives this phenotype (43):
- Adam17 (a disintegrin and metallopeptidase domain 17): Adam17<tm1.1Srj>/Adam17<tm1.1Srj> PMID:20603312
- Apc (APC, WNT signaling pathway regulator): Apc<Min>/Apc<+> PMID:33753942
- Bpi (bactericidal permeablility increasing protein): Bpi<tm1.1Buls>/Bpi<tm1.1Buls> PMID:38457343
- Cacnb3 (calcium channel, voltage-dependent, beta 3 subunit): Cacnb3<tm1Acv>/Cacnb3<tm1Acv> PMID:17028169
- Cacnb4 (calcium channel, voltage-dependent, beta 4 subunit): Cacnb4<lh>/Cacnb4<lh> PMID:17028169
- Ccr6 (C-C motif chemokine receptor 6): Ccr6<tm1.1Jmf>/Ccr6<tm1.1Jmf> PMID:19662682
- Cd274 (CD274 antigen): Cd274<tm1Shr>/Cd274<tm1Shr> PMID:16606670
- Cd300lf (CD300 molecule like family member F): Cd300lf<tm1Toki>/Cd300lf<tm1Toki> PMID:23123064
- Cd44 (CD44 antigen): Cd44<tm1Mak>/Cd44<tm1Mak> PMID:19901064
- Clec4n (C-type lectin domain family 4, member n): Clec4n<tm1.2Mgne>/Clec4n<tm1.2Mgne> PMID:24343653
- Cmah (cytidine monophospho-N-acetylneuraminic acid hydroxylase): Cmah<tm1Ykoz>/Cmah<tm1Ykoz> PMID:17296732
- Crtam (cytotoxic and regulatory T cell molecule): Crtam<tm1Achn>/Crtam<tm1Achn> PMID:18329370
- Ctss (cathepsin S): Ctss<tm1Hap>/Ctss<tm1Hap> PMID:15661938
- Dennd1b (DENN domain containing 1B): Dennd1b<tm1.2Achn>/Dennd1b<tm1.2Achn> PMID:26774822
- Dusp10 (dual specificity phosphatase 10): Dusp10<tm1Flv>/Dusp10<tm1Flv> PMID:15306813
- Efs (embryonal Fyn-associated substrate): Efs<tm1Kale>/Efs<tm1Kale> PMID:16314525
- Exph5 (exophilin 5): Exph5<tm1Tiz>/Exph5<tm1Tiz> PMID:32240120
- Fbn1 (fibrillin 1): Fbn1<tm2.1Hcd>/Fbn1<+> PMID:24107997; Fbn1<tm3.1Hcd>/Fbn1<+> PMID:24107997
- Fyn (Fyn proto-oncogene, Src family tyrosine kinase): Fyn<tm1Yik>/Fyn<tm1Yik> PMID:15902435
- Hif1a (hypoxia inducible factor 1, alpha subunit): Hif1a<tm1Kats>/Hif1a<tm1Kats> PMID:17015677
- Icos (inducible T cell co-stimulator): Icos<tm1Dgry>/Icos<tm1Dgry> PMID:17549732
- Icosl (icos ligand): Icosl<tm1Cdon>/Icosl<tm1Cdon> PMID:14615582
- Il13 (interleukin 13): Il13<tm1Anjm>/Il13<tm1Anjm> PMID:11070175
- Il15 (interleukin 15): Il15<m1Hwata>/Il15<m1Hwata> PMID:22346732
- Il17b (interleukin 17B): Il17b<Gt(371C12)Cmhd>/Il17b<Gt(371C12)Cmhd> PMID:25888259
- Il17ra (interleukin 17 receptor A): Il17ra<tm1.2Kurs>/Il17ra<tm1.2Kurs> PMID:22951726
- Il17rb (interleukin 17 receptor B): Il17rb<tm1Tgi>/Il17rb<tm1Tgi> PMID:22346732
- Il1rl1 (interleukin 1 receptor-like 1): Il1rl1<tm1Anjm>/Il1rl1<tm1Anjm> PMID:10727469
- Il25 (interleukin 25): Il25<tm1Anjm>/Il25<tm1Anjm> PMID:16606668; Il25<tm1.1Cdon>/Il25<tm1.1Cdon> PMID:25888259
- Krt1 (keratin 1): Krt1<tm1Tmm>/Krt1<tm1Tmm> PMID:23132931
- Map4k3 (mitogen-activated protein kinase kinase kinase kinase 3): Map4k3<Gt(RRO270)Byg>/Map4k3<Gt(RRO270)Byg> PMID:21983831
- Nfatc2 (nuclear factor of activated T cells, cytoplasmic, calcineurin dependent 2): Nfatc2<tm1Srf>/Nfatc2<tm1Srf> PMID:9442388
- Nfatc2ip (nuclear factor of activated T cells, cytoplasmic, calcineurin dependent 2 interacting protein): Nfatc2ip<tm1.1Glm>/Nfatc2ip<tm1.1Glm> PMID:20133688
- Nfil3 (nuclear factor, interleukin 3, regulated): Nfil3<tm1.1Kubo>/Nfil3<tm1.1Kubo> PMID:22346732
- Rnf128 (ring finger protein 128): Rnf128<tm1Cdon>/Rnf128<tm1Cdon> PMID:20493730
- Sigirr (single immunoglobulin and toll-interleukin 1 receptor (TIR) domain): Sigirr<tm1Mant>/Sigirr<tm1Mant> PMID:14993616
- Stat6 (signal transducer and activator of transcription 6): Stat6<tm1Gru>/Stat6<tm1Gru> PMID:8624821
- Stim1 (stromal interaction molecule 1): Stim1<tm1.1Kuro>/Stim1<tm1.1Kuro> PMID:18059272
- Tcra-J (T cell receptor alpha, joining region): Tcra-J<tm1Tgi>/Tcra-J<tm1Tgi> PMID:12669034; Tcra-J<tm1Tgi>/Tcra-J<tm1Tgi> PMID:22346732
- Timd2 (T cell immunoglobulin and mucin domain containing 2): Timd2<tm1(GAL4)Pdre>/Timd2<tm1(GAL4)Pdre> PMID:16982865
- Tlr2 (toll-like receptor 2): Tlr2<tm1Kir>/Tlr2<tm1Kir> PMID:15546996
- Tnfsf13 (tumor necrosis factor (ligand) superfamily, member 13): Tnfsf13<tm1Pod>/Tnfsf13<tm1Pod> PMID:19016524
- Tslp (thymic stromal lymphopoietin): Tslp<tm1Sfz>/Tslp<tm1Sfz> PMID:23437132
